# autophagosome assembly

Organism: Candida dubliniensis CD36
Source: Gene Ontology annotations
Aspect: biological process
Evidence codes: IEA electronic annotation

The formation of a double membrane-bounded structure, the autophagosome, that occurs when a specialized membrane sac, called the isolation membrane, starts to enclose a portion of the cytoplasm.

Genes annotated directly (1):
- CD36_11380 (uncharacterized protein): acts upstream of or within, IEA

Identifier: GO:0000045
Synonyms: autophagic vacuole assembly; autophagosome biosynthesis; autophagosome formation
Parent terms: is a organelle assembly; is a autophagosome organization
